GO0005721 centromeric heterochromatin
Mus musculus, miEAA, miRWalk GO mature

microRNAs (7):
- mmu-miR-148a-3p
- mmu-miR-149-5p
- mmu-miR-24-3p
- mmu-miR-301b-3p
- mmu-miR-30e-5p
- mmu-miR-340-5p
- mmu-miR-468-3p
